Organism: Homo sapiens
Source: Harmonizome dataset HPO Gene-Disease Associations
Set type: phenotype
Association: gene-phenotype associations by mapping disease genes to disease phenotypes
Measurement: association by data aggregation

Genes (526):
A2ML1, ABCC6, ABCD3, ACTA1, ACTB, ACTG2, ACVRL1, ADAMTS10, AGRN, AKT1, ALG3, ALX1, ALX3, AMER1, ANK1, ANKRD11, ANOS1, ANTXR1, AP1S2, AP4B1, ARHGAP31, ARID1A, ARID1B, ARL6, ARX,
ASXL1, ATP6V0A2, ATP7A, ATR, ATRX, B3GALNT2, B3GALT6, B3GAT3, B3GLCT, B3GNT1, B4GALT7, B9D1, B9D2, BBS1, BBS10, BBS12, BBS2, BBS4, BBS5, BBS7, BBS9, BCOR, BCR, BIN1, BLNK,
BMP4, BMPER, BPNT2, BRAF, BRCA2, BRIP1, BUB1, BUB1B, BUB3, C12orf57, C2CD3, CBS, CC2D2A, CCBE1, CCDC22, CD79A, CD79B, CD96, CDC6, CDH1, CDT1, CEP290, CEP57, CFL2, CHD7,
CHL1, CHN1, CHRNA1, CHRNB1, CHRND, CHRNE, CHRNG, CHST14, CHST3, CHSY1, CILK1, CLCF1, CLP1, CNTN1, CNTN4, COL11A1, COL11A2, COL2A1, COL3A1, COL4A1, COL6A1, COL6A2, COL6A3, COLEC11, CPLANE1,
CPT2, CRBN, CREBBP, CRKL, CRLF1, CRPPA, CTCF, CTNND2, CTSK, DBH, DCHS1, DDHD2, DDR2, DDX11, DDX59, DHCR24, DHCR7, DHODH, DIS3L2, DLG3, DLL3, DOK7, DPM1, DPM2, DSE,
DST, DUSP6, EARS2, EDN1, EFEMP2, EFNB1, EFTUD2, EIF2AK3, EIF4A3, ENG, EP300, EPG5, EPHX1, ERCC4, ERF, ERLIN2, ESCO2, EXT1, EYA1, FAM111A, FAM20C, FANCA, FANCB, FANCC, FANCD2,
FANCE, FANCF, FANCG, FANCI, FANCL, FANCM, FAT4, FBN1, FBN2, FEZF1, FGD1, FGF17, FGF20, FGF3, FGF8, FGFR1, FGFR2, FGFR3, FH, FIG4, FKBP14, FKRP, FKTN, FLII, FLNA,
FLNB, FLRT3, FNBP4, FOXC2, FOXE1, FOXL2, FRAS1, FREM2, FTO, G6PC3, GATA1, GATA4, GBA1, GDF3, GDF6, GJA1, GJB2, GLI2, GLI3, GMPPB, GNAI3, GNAS, GNE, GNPAT, GNPTAB,
GNPTG, GPC3, GPC4, GRHL3, GRIP1, GSC, HBA1, HBA2, HDAC4, HDAC8, HERC2, HES7, HESX1, HOXA2, HOXD13, HPGD, HRAS, HS6ST1, HSD17B4, HSPG2, HYAL1, HYLS1, IBA57, IFT122, IFT27,
IGBP1, IGHM, IGLL1, IL17RD, INSR, IRF6, IRX5, ITGA8, KANSL1, KAT6B, KCNJ2, KCNK9, KDM5C, KDM6A, KIF7, KIFBP, KISS1R, KLHL41, KLLN, KMT2A, KMT2D, KRAS, LARGE1, LBR, LETM1,
LFNG, LIG4, LMBRD1, LMNA, LMX1B, LRP4, LRP5, LRRC8A, LTBP2, LZTFL1, MAP2K1, MAP2K2, MAPK1, MASP1, MBTPS2, MECP2, MED12, MEGF10, MEGF8, MEIS2, MEOX1, MESP2, MID1, MKKS, MKS1,
MOGS, MPST, MSX1, MSX2, MTM1, MUSK, MYCN, MYH3, MYH7, NAA10, NBN, NEB, NECTIN1, NELFA, NFIX, NIPBL, NLRP3, NOTCH2, NRAS, NSD1, NSD2, NSDHL, NSMF, NSUN2, OCLN,
OCRL, OFD1, ORC1, ORC4, ORC6, OTX2, PAFAH1B1, PAK3, PALB2, PAX1, PAX3, PDE6D, PDHX, PEX1, PEX10, PEX11B, PEX12, PEX13, PEX14, PEX16, PEX19, PEX2, PEX26, PEX3, PEX5,
PEX6, PEX7, PGAP3, PGM1, PGM3, PHF8, PHGDH, PIEZO2, PIGA, PIGL, PIGN, PIGV, PIK3CA, PIK3R1, PLCB4, POLR1C, POLR1D, POMGNT1, POMGNT2, POMK, POMT1, POMT2, PORCN, PQBP1, PRDM5,
PROK2, PROKR2, PRRX1, PSAT1, PTCH1, PTCH2, PTDSS1, PTEN, PTPN11, PTPN14, PUS1, RAB18, RAB23, RAB3GAP1, RAB3GAP2, RAB40AL, RAD21, RAD51C, RAF1, RAI1, RAPSN, RARS2, RB1, RBM10, RBM8A,
RECQL4, RET, RIN2, RIPK4, RIT1, RMRP, RNU4ATAC, ROR2, RPGRIP1, RPGRIP1L, RPL11, RPL15, RPL26, RPL35A, RPL5, RPS10, RPS17, RPS19, RPS24, RPS26, RPS29, RPS6KA3, RPS7, RUNX2, RXYLT1,
RYR1, SATB2, SC5D, SCARF2, SDHB, SDHC, SDHD, SEC23A, SELENON, SEMA3A, SEMA3E, SEMA5A, SEPTIN9, SF3B4, SH2B1, SHANK3, SHH, SHOC2, SHOX, SIM1, SIX1, SIX3, SIX5, SKI, SKIC3,
SLC12A6, SLC17A5, SLC25A19, SLC26A2, SLC2A10, SLC35D1, SLC39A13, SLCO5A1, SLURP1, SLX4, SMAD3, SMAD4, SMARCA2, SMARCA4, SMARCB1, SMARCE1, SMC1A, SMC3, SMOC1, SMS, SOS1, SOX10, SOX11, SOX2, SOX3,
SOX9, SP7, SPECC1L, SPEG, SPRED1, SPRY4, SRCAP, STAC3, STAMBP, STAT3, SUFU, SULF1, SUMO1, TACR3, TBC1D20, TBC1D24, TBCE, TBX1, TBX15, TBX22, TBX4, TBX6, TCF3, TCF4, TCOF1,
TCTN2, TCTN3, TFAP2A, TGFB2, TGFB3, TGFBR1, TGFBR2, TGIF1, TMCO1, TMEM216, TMEM231, TMEM67, TNNI2, TNNT3, TNXB, TP63, TPM2, TPM3, TRIM32, TRPS1, TRPV4, TTC8, TWIST1, UBB, UBE3B,
UPF3B, VAX1, VIPAS39, VPS13B, VPS33B, VTI1A, WASHC5, WDPCP, WDR11, WNT3, WNT5A, WNT7A, XYLT1, YAP1, YARS2, YWHAE, ZBTB20, ZBTB24, ZC4H2, ZDHHC15, ZDHHC9, ZEB2, ZIC2, ZMPSTE24, ZNF469,
ZSWIM6

Gene list: abnormality of the palate
Any abnormality of the palate, i.e., of roof of the mouth). (Human Phenotype Ontology, HP_0000174)
Link: http://compbio.charite.de/hpoweb/showterm?id=HP:0000174
